Disease: Macroglossia
Species: Rattus norvegicus
Database: Rat Genome Database disease ontology annotations
Description: The presence of an excessively large tongue, which may be congenital or may develop as a result of a tumor or edema due to obstruction of lymphatic vessels, or it may occur in association with hyperpituitarism or acromegaly. It also may be associated with malocclusion because of pressure of the tongue on the teeth. (From Jablonski, Dictionary of Dentistry, 1992)
Identifier: DOID:9007817
Synonyms: Macroglossias
Parent terms: is a tongue disease
Child terms with annotated genes: Congenital Macroglossia (1)
Evidence codes: ISO sequence orthology

Genes annotated directly (21):
- Taok1 (TAO kinase 1): ISO from ClinVar PMID:25741868
- Atad3a (ATPase family, AAA domain containing 3A): ISO from ClinVar PMID:33023636
- Otoa (otoancorin): ISO from ClinVar PMID:28492532
- Ugp2 (UDP-glucose pyrophosphorylase 2): ISO from ClinVar PMID:25741868
- Pogz (pogo transposable element derived with ZNF domain): ISO from ClinVar PMID:25741868
- Dnmt1 (DNA methyltransferase 1): ISO from ClinVar PMID:28492532
- Sin3a (SIN3 transcription regulator family member A): ISO from ClinVar PMID:17576681
- Kmt5b (lysine methyltransferase 5B): ISO from ClinVar PMID:25741868
- Alg8 (ALG8, alpha-1,3-glucosyltransferase): ISO from ClinVar PMID:23806237
- Dpyd (dihydropyrimidine dehydrogenase): ISO from ClinVar PMID:10071185
- Abcc9 (ATP binding cassette subfamily C member 9): ISO from ClinVar PMID:22608503
- Actb (actin, beta): ISO from ClinVar PMID:25741868
- Kdm5a (lysine demethylase 5A): ISO from ClinVar PMID:25741868
- Nsd2 (nuclear receptor binding SET domain protein 2): ISO from ClinVar PMID:23823660
- Sgpl1 (sphingosine-1-phosphate lyase 1): ISO from ClinVar PMID:25741868
- Ehmt1 (euchromatic histone lysine methyltransferase 1): ISO from ClinVar PMID:25741868
- Erf (Ets2 repressor factor): ISO from ClinVar PMID:23354439
- Alg6 (ALG6, alpha-1,3-glucosyltransferase): ISO from ClinVar PMID:25741868
- Hcfc1 (host cell factor C1): ISO from ClinVar PMID:25741868
- Zfx (zinc finger protein X-linked): ISO from ClinVar PMID:25741868
- Dctn2 (dynactin subunit 2): ISO from ClinVar PMID:25741868

Genes annotated directly: ISO from ClinVar (4):
- Kansl1 (KAT8 regulatory NSL complex subunit 1)
- Magel2 (MAGE family member L2)
- Pcdh19 (protocadherin 19)
- Slc17a5 (solute carrier family 17 member 5)
